Disease: glomerulosclerosis
Species: Caenorhabditis elegans
Database: Alliance of Genome Resources disease annotations
Description: A glomerulonephritis that is characterized by hardening of the glomerulus in the kidney.
Identifier: DOID:0050851
Parent terms: is a renal fibrosis; is a glomerulonephritis
Child terms with annotated genes: focal segmental glomerulosclerosis (44)
Evidence codes: IEA electronic annotation

Associated genes (14):
- sex-1 (Steroid hormone receptor family member cnr14): implicated via orthology, IEA based on Pparg (Rno)
- zmp-5 (Peptidase metallopeptidase domain-containing protein): implicated via orthology, IEA based on Mmp1 (Rno)
- zmp-3 (Matrix metalloproteinase-C): marker via orthology, IEA based on Mmp9 (Rno)
- acn-1 (Inactive angiotensin-converting enzyme-related protein): implicated via orthology, IEA based on Ace (Rno)
- rgs-11 (Regulator of G-protein signaling rgs-11): marker via orthology, IEA based on Rgs2 (Rno)
- rgs-7 (C2 domain-containing protein;RGS domain-containing protein;Regulator of G-protein signaling rgs-7): marker via orthology, IEA based on Rgs2 (Rno)
- rgs-10 (Regulator of G-protein signaling rgs-10): marker via orthology, IEA based on Rgs2 (Rno)
- srp-2 (Serpin domain-containing protein): marker via orthology, IEA based on Serpine1 (Rno)
- paf-1 (1-alkyl-2-acetylglycerophosphocholine esterase): implicated via orthology, IEA based on PLA2G7 (Hsa)
- K03B8.6 (uncharacterized protein): marker via orthology, IEA based on Mmp9 (Rno)
- zmp-2 (Matrix metalloproteinase-B): marker via orthology, IEA based on Mmp9 (Rno)
- shc-1 (SHC-transforming protein homolog 1): implicated via orthology, IEA based on Shc1 (Rno)
- zmp-6 (Peptidase metallopeptidase domain-containing protein): implicated via orthology, IEA based on Mmp1 (Rno)
- paf-2 (Platelet-activating factor acetylhydrolase homolog 2): implicated via orthology, IEA based on PLA2G7 (Hsa)

Further genes annotated to more specific terms (36):
ani-1, ani-2, ani-3, arx-1, atn-1, cdap-2, crb-1, egl-38, ensh-1, F07F6.8, F53A10.2, gei-17, gldi-2, hsp-12.1, hsp-12.2, hsp-25, hum-1, hum-7, nex-2, pax-2, plc-1, sec-6, srgp-1, srp-6, srp-7,
srp-8, sto-1, sto-2, tax-6, trp-1, wrt-1, wrt-4, wrt-6, wrt-7, wrt-8, ZK1128.7
